cellular response to glyoxal
Gallus gallus, Gene Ontology annotations

Any process that results in a change in state or activity of a cell (in terms of movement, secretion, enzyme production, gene expression, etc.) as a result of a glyoxal stimulus.

Identifier: GO:0036471
Parent terms: is a cellular response to aldehyde
Aspect: biological process
Evidence codes: IEA electronic annotation

Genes annotated directly (1):
- PARK7 (Parkinsonism associated deglycase): involved in, IEA
